Disease: developmental and epileptic encephalopathy 66
Species: Rattus norvegicus
Database: Rat Genome Database disease ontology annotations
Description: A developmental and epileptic encephalopathy characterized by onset in the first days or weeks of life of seizures, global developmental delay with hypotonia, behavioral abnormalities, and dysmorphic features or ophthalmologic defects that has material basis in heterozygous mutation in the PACS2 gene on chromosome 14q32.
Identifier: DOID:0080446
Synonyms: DEE66; early infantile epileptic encephalopathy 66; EIEE66; PACS2-RELATED CONDITION
Parent terms: is a early infantile epileptic encephalopathy; is a autosomal dominant disease; is a developmental and epileptic encephalopathy
Evidence codes: ISO sequence orthology

Genes annotated directly (1):
- Pacs2 (phosphofurin acidic cluster sorting protein 2): ISO from OMIM; ISO from ClinVar PMID:25741868
